# GTP diphosphokinase activity

Organism: Pseudomonas aeruginosa PAO1
Source: Gene Ontology annotations
Aspect: molecular function
Evidence codes: IBA biological aspect of ancestor

Catalysis of the reaction: ATP + GTP = AMP + guanosine 3'-diphosphate 5'-triphosphate.

Genes annotated directly (2):
- relA (GTP pyrophosphokinase): enables, IBA
- spoT (guanosine-3',5'-bis(diphosphate) 3'-pyrophosphohydrolase): enables, IBA

Identifier: GO:0008728
Synonyms: GTP pyrophosphokinase activity
Parent terms: is a diphosphotransferase activity
